Organism: Homo sapiens
Source: Harmonizome dataset GeneRIF Biological Term Annotations
Set type: biological term
Association: gene-biological term associations from literature-supported statements describing functions of genes
Measurement: association by literature curation

Genes (12):
- AZU1 (azurocidin 1)
- C9orf72 (C9orf72-SMCR8 complex subunit)
- CASR (calcium sensing receptor)
- KCNK12 (potassium two pore domain channel subfamily K member 12)
- LORICRIN (loricrin cornified envelope precursor protein)
- LTF (lactotransferrin)
- MARCO (macrophage receptor with collagenous structure)
- NPM1 (nucleophosmin 1)
- SMN1 (survival of motor neuron 1, telomeric)
- SRSF4 (serine and arginine rich splicing factor 4)
- SRSF6 (serine and arginine rich splicing factor 6)
- WAPL (WAPL cohesin release factor)

Gene list: argininerich
